# EGFR1

Organism: Rattus norvegicus
Source: Institute of Bioinformatics, Enrichment Map gene sets
Note: members projected from human orthologs

Genes (393):
Abi1, Abl1, Abl2, Acp1, Actb, Actn1, Actn4, Actr2, Actr3, Adam17, Adam9, Afap1l2, Ahnak, Akt1, Alb, Aldoa, Anks1a, Antxr1, Anxa1, Anxa2, Anxa4, Ap2b1, Ap2s1, Aplp2, App,
Appl2, Araf, Arap1, Arf4, Arhgap32, Arhgap35, Arhgap5, Arhgef4, Arhgef5, Arhgef7, Asap1, Atf1, Atp1a1, Atp5f1c, Axl, Bad, Baiap2, Baiap2l1, Bcar1, Bcar3, Bcl2, Braf, C8h11orf52, Caskin2, Casp9,
Cav1, Cav2, Cavin1, Cavin2, Cbl, Cblb, Cblc, Cc2d1a, Cd59b, Cdh1, Cdh2, Cdh3, Cdk1, Cdk2, Cdk5, Cdv3, Cebpa, Cebpb, Cfl1, Clta, Cltc, Col17a1, Creb1, Crim1, Crk,
Crkl, Csk, Cstb, Ctbp1, Ctnnal1, Ctnnd1, Cttn, Cyld, Cysrt1, Dab2, Dapp1, Dcbld2, Ddx3x, Ddx6, Dlg3, Dnm1, Dok1, Dok2, Dsg2, Dsp, Dynll1, Dyrk1a, Dyrk1b, Dyrk3, Dyrk4,
Eef1a2, Efnb2, Egf, Egfr, Eif4ebp1, Eif4g1, Elf3, Elk1, Elk4, Elmo2, Eno1, Ensa, Epha1, Epha2, Epha4, Ephb1, Ephb2, Ephb3, Epn1, Epn2, Epn3, Eps15, Eps15l1, Eps8, Erbb2,
Erbb3, Errfi1, Esyt1, Etl4, Flnb, Flot1, Flot2, Fos, Foxo1, Frk, Frs2, Fyn, Gab1, Git1, Git2, Gja1, Gprc5a, Grb10, Grb14, Grb2, Grk2, Gsk3a, Gsk3b, Gsn, Hat1,
Hdac1, Hgs, Hip1, Hipk2, Hipk3, Hnrnpdl, Hnrnpr, Hras, Hspe1, Htt, Il17rd, Inppl1, Insr, Iqgap1, Irs2, Itch, Itga3, Itgb1, Itgb4, Itsn2, Jak1, Jak2, Jun, Jund, Jup,
Khdrbs1, Kirrel1, Kit, Klf11, Krt17, Krt18, Krt7, Krt8, Laptm4a, Lck, Ldlr, Limd1, Lpp, Lsr, Lyn, Magi1, Map2k1, Map2k2, Map2k3, Map2k5, Map2k7, Map3k1, Map3k14, Map3k2, Map3k3,
Map3k4, Map4k5, Mapk1, Mapk14, Mapk3, Mapk8, Mapk9, Met, Mink1, Mprip, Mpzl1, mt-Co2, Mta2, Mtor, Mvp, Myc, Myh9, Myl12b, Myo6, Nck1, Nck2, Nectin1, Nedd4, Nedd9, Nfkb1,
Nos3, Otud6b, Pak1, Pard3, Pdgfrb, Pdlim1, Pdpk1, Pdzd11, Peak1, Pebp1, Pfn1, Phldb2, Phlpp1, Phpt1, Pias3, Pik3c2b, Pik3cb, Pik3cd, Pik3cg, Pik3r1, Pik3r2, Pik3r3, Pitpna, Pkm, Pkn2,
Pkp2, Pkp3, Pkp4, Plcg1, Plcg2, Pld1, Pld2, Plec, Plekhn1, Plscr1, Ppp1r14b, Ppp2r3a, Prag1, Prkaa1, Prkaa2, Prkca, Prkcb, Prkcd, Prkcg, Prkci, Prkcz, Prkd1, Prkx, Prpf4b, Pten,
Ptk2, Ptk2b, Ptk6, Ptpn1, Ptpn11, Ptpn12, Ptpn18, Ptpn23, Ptpn6, Ptpra, Ptpre, Ptprf, Ptprr, Pttg1ip, Pxn, Pygb, Rab5a, Rac1, Racgap1, Raf1, Ralb, Ralbp1, Ralgds, Rasa1, Rbbp7,
Rbck1, Rbm3, Rela, Reps2, Rgs16, Rhoa, Rin1, Ripk1, Rpl30, Rplp0, Rps10, Rps2, Rps6ka1, Rps6ka2, Rps6ka3, Rps6ka5, S100a10, S100a11l1, Scamp3, Scrib, Sdc1, Sdc3, Sdc4, Sdcbp, Sfpq,
Sh3bgrl, Sh3gl2, Sh3gl3, Sh3kbp1, Shc1, Sirpa, Slc12a7, Slc25a5, Slc38a2, Slc5a5, Slitrk6, Smad2, Smad3, Smu1, Snca, Snrpd2, Snx33, Snx5, Socs1, Socs3, Sos1, Sp1, Spry1, Spry2, Spry4,
Src, Stam, Stam2, Stat1, Stat2, Stat3, Stat5a, Stat5b, Stip1, Stk11, Stx4, Tagln2, Tfg, Tfrc, Tgif1, Tjp2, Tkt, Tln1, Tnip1, Tnk2, Tns1, Tns2, Tns4, Tollip, Tom1,
Tom1l2, Tp53, Trim29, Ubash3b, Usp31, Usp6nl, Vasp, Vav1, Vav2, Vav3, Vcl, Vim, Wbp2, Ywhab, Ywhaz, Zdhhc5, Zfyve16, Zpr1
